LSM14B
Homo sapiens, miEAA, NPInter mature

microRNAs (75):
hsa-miR-1227-3p, hsa-miR-19b-1-5p, hsa-miR-582-3p, hsa-miR-29c-3p, hsa-miR-144-3p, hsa-miR-708-3p, hsa-miR-591, hsa-miR-590-3p, hsa-miR-519a-3p, hsa-miR-29a-3p, hsa-miR-374a-3p, hsa-miR-655-3p, hsa-miR-30c-1-3p, hsa-miR-576-3p, hsa-miR-507, hsa-miR-4307, hsa-miR-33a-3p, hsa-miR-125b-5p, hsa-miR-297, hsa-miR-4282, hsa-miR-629-3p, hsa-miR-557, hsa-miR-1225-3p, hsa-miR-885-3p, hsa-miR-30d-3p,
hsa-miR-4275, hsa-miR-143-3p, hsa-miR-3065-3p, hsa-miR-187-3p, hsa-miR-155-3p, hsa-miR-146a-3p, hsa-miR-520g-3p, hsa-miR-519b-3p, hsa-miR-1238-3p, hsa-miR-29b-2-5p, hsa-miR-323a-3p, hsa-miR-647, hsa-miR-519c-3p, hsa-miR-146b-3p, hsa-miR-562, hsa-miR-1282, hsa-miR-450b-3p, hsa-miR-19a-3p, hsa-miR-193b-3p, hsa-miR-30e-3p, hsa-miR-182-3p, hsa-miR-1910-5p, hsa-miR-140-3p, hsa-miR-4287, hsa-miR-139-3p,
hsa-miR-32-3p, hsa-miR-30a-3p, hsa-miR-30b-3p, hsa-miR-567, hsa-miR-2278, hsa-miR-3115, hsa-miR-500a-3p, hsa-miR-548m, hsa-miR-802, hsa-miR-26a-1-3p, hsa-miR-125b-2-3p, hsa-miR-374b-3p, hsa-miR-154-3p, hsa-miR-513a-3p, hsa-miR-877-3p, hsa-miR-1283, hsa-miR-1236-3p, hsa-miR-101-3p, hsa-miR-520h, hsa-miR-19b-2-5p, hsa-miR-589-3p, hsa-miR-1914-3p, hsa-miR-545-3p, hsa-miR-4313, hsa-miR-3157-5p
